Organism: Macaca mulatta
Source: Gene Ontology annotations
Aspect: biological process
Evidence codes: IEA electronic annotation

Genes annotated directly (1):
- ALOX12 (arachidonate 12-lipoxygenase, 12S type): involved in, IEA

GO term: lipoxin A4 biosynthetic process
The chemical reactions and pathways resulting in the formation of lipoxin A4. Lipoxin A4 is a C20 hydroxy fatty acid having (5S)-, (6R)- and (15S)-hydroxy groups as well as (7E)- (9E)-, (11Z)- and (13E)-double bonds.
Identifier: GO:2001303
Synonyms: lipoxin A4 anabolism; lipoxin A4 biosynthesis; lipoxin A4 formation; lipoxin A4 synthesis; LXA4 anabolism; LXA4 biosynthesis
Parent terms: is a unsaturated fatty acid biosynthetic process; is a long-chain fatty acid biosynthetic process; is a lipoxin biosynthetic process; is a lipoxin A4 metabolic process
